# ZNF254 (zinc finger protein 254)

Organism: Homo sapiens
Source: ChEA3 tissue library, skin
Content: genes co-expressed with the factor in samples of this tissue

Co-expressed genes (300):
ZNF43, ZNF91, RP11-255H23.2, GK5, BRWD1, ADGRL3, ZNF117, N4BP2, JMJD1C, ZNF107, BNIP3P39, RPL17P19, PIK3C2G, ZNF726, UBR5, HMGCR, LRBA, MOGAT1, PDZK1, TTC39B, CXADR, SLCO4C1, ZBTB44, CHD7, PLA2R1,
PHF3, BAZ2B, ARFGEF1, BTAF1, AADACL3, ZNF626, ZNF678, ANK3, PREX2, ZNF138, RP11-255H23.5, SYNE2, LRP6, MYSM1, ITPR2, KMT2C, AP000769.1, PANK3, BRAF, VPS13A, UBN2, RALGAPA1, RAPGEF5, CGNL1, RBM39,
ATAD2B, MDN1, ZNF681, PPM1L, FAR2, SEC14L6, AC104772.1, ZNF725P, TBC1D4, ADAM22, ZNF431, MATR3, DDX17, ZNF776, MACF1, ATF7IP, ACSBG1, ZNF141, ZNF121, DICER1, ACSL1, SMG1, TRIM33, DMTF1, ERV3-1,
CENPC, ZBTB37, BLTP1, TLCD4, POU2F1, DOP1A, SNX13, SMG1P1, PHIP, STOX2, DCP2, BIRC6, AC024560.3, RP11-561N12.8, ZNF493, CRYBG3, TMEM161B, ELOVL4, CPEB4, ICE2, MON2, ZNF644, STRBP, RIF1, SECISBP2,
TIGD1, RBMY2CP, RBMY2DP, ARL5A, PCF11, SGK2, OFD1P5Y, SRD5A1, ZNF737, HAO2, PALMD, ZNF519, ZNF736, RBMY2AP, RANBP2, NKTR, CHD1, CHD6, PNISR, ABHD5, ZNF736P6Y, ZNF675, ZNF462, AKAP9, RBM12B,
IQCJ, GPBP1, LLNLF-18A12.1, BMPR1A, ATF7IP2, KDM5B, TET2, ZNF589, SOAT1, MED13, TMT1A, PRP4K, RBM26, ZNF708, MYO9A, ADGRV1, FADS1, ZNF525, DIAPH2, ZMYM2, SLED1, APPL1, THRSP, CTD-2554C21.2, IQGAP2,
PLEKHH1, EPB41, USP34, CCDC186, NFE2L3, SPINK5, PEX1, PDE6A, PAIP2B, HOMER1, ARID1B, TPR, DUSP16, ZC3H6, ZNF770, RC3H1, DENND11, MPV17L, ZNF280D, GLDC, HLA-DPB2, PRSS48, SCAF11, RP11-1023L17.1, DGAT2L6,
BRWD3, DSG1, TEX9, ANGEL2, CACNB4, CPSF6, ELF2, ABHD12B, ACP6, DENND4C, PHF14, SMAD2, NANOGP2, ASH1L, USP9X, ADCY2, BPTF, RABGAP1L, ZNF638, FHIP1A, MBTD1, PNLDC1, CYB5A, ZNF721, HSD17B4,
DCAF16, TIAM1, FAM184A, INTS6, AC004022.8, FGD4, SF3B1, UBE3A, RORA, TFDP2, VPS13C, ACADM, WDFY3, HECTD1, SLC11A2, ANKHD1, MUC15, P2RY4, PRXL2A, UTRN, SP3, IDE, SLC16A7, ANKRD36, PCM1,
RNF138P1, ARHGAP28, CEP350, TRPS1, NEBL, FAR2P2, SHPRH, SESN3, N4BP2L2, KDM6A, DMXL1, MGA, YY1P1, ZDHHC17, ALDH5A1, TAOK1, POLR1HASP, RICTOR, AGO3, ZNF814, ZNF385D, PCNPP4, ROS1, SMG1P5, PGAP1,
NPIPB9, CYP4F8, HELB, SECISBP2L, BOD1L1, ZNF780B, NHLRC2, ANKRD12, ALG13, ZNF460, FNBP4, ZNF292, ZNF782, NDUFS1, USP6NL, JMY, TOP2B, CLASP2, MDM4, ADAMTS9, SPICE1, HELZ, ZNF480, OXR1, TET1,
ANKRD17, ZNF714, TNRC6B, B4GALNT2, TRPM7, LIG3, NFIB, GABRA4, WNK3, PLEKHG1, TUT4, NOTCH2NLA, PLXDC2, GAB1, NCOA2, PPARGC1B, RP11-437B10.1, E2F5, DSC3, QSER1, PARP8, NAIP, CEP192, WDR26, ZDHHC21
